chemoattractant activity
Gallus gallus, Gene Ontology annotations

Providing the environmental signal that initiates the directed movement of a motile cell or organism towards a higher concentration of that signal.

Identifier: GO:0042056
Parent terms: is a receptor ligand activity
Aspect: molecular function
Evidence codes: IBA biological aspect of ancestor; IEA electronic annotation; IMP mutant phenotype

Genes annotated directly (4):
- WNT11 (Wnt family member 11): enables, IMP (occurs in maxillary process mesenchyme) PMID:25008326
- SCG2 (secretogranin II): enables, IBA; IEA
- FGF10 (fibroblast growth factor 10): enables, IBA; IEA
- VEGFC (vascular endothelial growth factor C): enables, IBA; IEA

Genes annotated directly: enables, IBA (12):
- AvBD9 (avian beta-defensin 9)
- AvBD1 (avian beta-defensin 1)
- DEFB4A (defensin beta 4A)
- PGF (placental growth factor)
- P46157
- AvBD7 (avian beta-defensin 7)
- AvBD6 (avian beta-defensin 6)
- AvBD5 (avian beta-defensin 5)
- VEGFA (vascular endothelial growth factor A)
- AvBD3 (avian beta-defensin 3)
- AvBD4 (avian beta-defensin 4)
- AvBD8 (avian beta-defensin 8)

Genes annotated directly: enables, IEA (8):
- LGALS3 (galectin 3)
- COLEC10 (collectin subfamily member 10)
- HGF (hepatocyte growth factor)
- ALKBH1 (alkB homolog 1, histone H2A dioxygenase)
- MIF (macrophage migration inhibitory factor)
- LOC121107581
- HMGB2 (high mobility group box 2)
- BMP4 (bone morphogenetic protein 4)
